Relations of Homo sapiens SNORD30 in curated interaction databases, through Pathway Commons

SNORD30 interacts with TNIP2 (BioGRID) [PMID 27609421].